# abnormal anatomical axis

Organism: Xenopus laevis
Source: Xenbase phenotype annotations

Abnormality of anatomical axis.

Genes whose perturbation gives this phenotype (1):
- asxl3.L (ASXL transcriptional regulator 3 L homeolog): morpholino injection PMID:32132929

Identifier: XPO:0107258
Synonyms: abnormality of anatomical axis
